# ECM proteoglycans

Organism: Homo sapiens
Source: Harmonizome dataset Reactome Pathways 2024
Set type: pathway
Association: protein-pathway associations from curated pathways
Measurement: association by literature curation

Genes (76):
ACAN, AGRN, APP, ASPN, BCAN, BGN, COL1A1, COL1A2, COL2A1, COL3A1, COL4A1, COL4A2, COL4A3, COL4A4, COL4A5, COL4A6, COL5A1, COL5A2, COL5A3, COL6A1, COL6A2, COL6A3, COL6A5, COL6A6, COL9A1,
COL9A2, COL9A3, COMP, DAG1, DCN, DMP1, DSPP, FMOD, FN1, HAPLN1, HSPG2, IBSP, ITGA2, ITGA2B, ITGA7, ITGA8, ITGA9, ITGAV, ITGAX, ITGB1, ITGB3, ITGB5, ITGB6, LAMA1, LAMA2,
LAMA3, LAMA4, LAMA5, LAMB1, LAMB2, LAMC1, LRP4, LUM, MATN1, MATN3, MATN4, MUSK, NCAM1, NCAN, PTPRS, SERPINE1, SPARC, TGFB1, TGFB2, TGFB3, TNC, TNN, TNR, TNXB, VCAN,
VTN

Link: https://reactome.org/PathwayBrowser/#/R-HSA-3000178
